Organism: Homo sapiens
Source: Harmonizome dataset HMDB Metabolites of Enzymes
Set type: metabolite
Association: protein-metabolite associations by manual literature curation
Measurement: association by literature curation

Genes (34):
CETP, PLB1, CPT1B, LIPE, LIPG, PNLIP, APOB, MOGAT1, APOE, APOA5, CEL, MOGAT3, CPT1A, APOC3, LIPA, PNPLA4, CES1, PNLIPRP2, LIPC, PNLIPRP1, PNPLA3, P4HB, CD36, DGAT1, DGAT2,
LIPF, CPT2, MOGAT2, APOA1, APOA4, SLC27A1, MTTP, MGLL, LPL

Gene list: TG(22:0/22:5(4Z,7Z,10Z,13Z,16Z)/20:3n6)
Link: http://www.hmdb.ca/metabolites/HMDB46819
